# POU4F1 (POU class 4 homeobox 1)

Organism: Homo sapiens
Source: ChEA3 tissue library, fibroblast
Content: genes co-expressed with the factor in samples of this tissue

Co-expressed genes (300):
BARHL2, HEY1, E2F6P4, PDX1, ZNF768, LBX1, RHOXF1P3, CDX2, RP6-24A23.6, AMOT, CLEC4F, NKX2-5, RPS2, HOXD13, PRDM13, RADX, DADB-110M10.7, XXBAC-BPG32J3.19, IRS4, DUSP15, NUP62CL, ZNF703, NKX2-4, HOXB9, EN2,
SPDYC, FOXC1, CD207, HMX1, CYP4F32P, SHISA8, HAPLN2, RHOXF1, SMIM45, SPINK2, KRTAP19-1, ESX1, CBY2, RPS4X, FLT4, GPR27, NHLH2, PRSS30P, GBX1, RPL39, MAGEB18, CKMT1B, HS6ST2, FOXN4, GSTM3P1,
CA2, IGLVIVOR22-1, RPL41P2, CSNK1E, CSPG5, BCOR, CDC7, CDC25A, RHOXF1P1, TSC22D3, FOXRED2, PYGL, CEBPG, OLIG1, CRYGD, H1-0, PARP1, H2BW1, MAPK15, RP11-364B14.3, RPL4, EXO1, PAN2, HELT, CA8,
TOMM20, ZNF711, EEF1G, TUBBP5, CDT1, DHFR, SLAIN1, EMD, CKMT1A, RBM11, TRAV19, RNF138, ZCCHC12, SCML1, RAC3, AP000936.1, PRRT4, KLHL14, MST1, COQ8A, RPL29, RPL36A, SOWAHA, CEBPA, SLC44A5,
EZHIP, TMEM74B, DMRT3, USP1, LRFN1, DIPK1B, SYNGR4, ZNF24, GPC3, MAGEB2, NUP133, FAM199X, DUSP9, MAZ, RACK1, RPRD1A, BEX2, TAS2R2, AK2, YARS1, BMP7, TP73, RPL3, ABCC8, HDAC1,
CKB, PRR14, MNX1, MAGEA2B, MYO3A, TAF5L, PLS3, DDX17, CRYGFP, VARS2, RP13-346H10.2, ZBBX, EMX1, HMGN1, RPS6, ATF4, PYCR2, TRAV18, HES4, AC073464.7, AL589743.1, DACH1, MAPK8IP2, RP5-862P8.2, HOOK1,
MST1P2, KRTAP19-3, DPYSL5, JAG2, RASGEF1C, ZNF503, RPSA, TRAV8-6, NUP210, LRATD2, ZNF664, ZBTB33, PNMA8A, ASNS, CNPY1, GDI1, RNF40, ALDH5A1, LUZP4, ISYNA1, RBBP7, MIEF1, MZT1, RBBP4, RPL7A,
PHF10, RP11-392E22.5, DERL3, SMC1A, COL2A1, ADCK2, C2orf72, OLIG2, FANCI, SERBP1, LBR, PPP1R8, NOXA1, RPS8, CALCB, ANKRD34B, LHX6, KHDRBS1, NKRF, RPA2, CRYGC, HOXD10, PAGE4, GLO1, RPL24,
MAP7D2, PNCK, RHPN1, PROK2, C1orf35, DCLRE1A, MYBL2, RFC5, RPL18, HNRNPA1, RBM26, GRK6, HIRIP3, DENND11, TBC1D4, NUP205, SESN2, DIS3, CCDC117, EPB41, HIC2, LIN9, RPS18, DLX4, SDE2,
MPPED1, ZBED10P, CSAG3, CYP4F33P, SNX10, TARBP1, CRKL, MDC1, BP-2171C21.4, PDXP, KCNJ4, AMBN, RPL9, GOLGA2P7, RRP1B, GOLGA8T, DARS2, MPI, RPL8, TMEM106C, HPCAL4, LMTK1, RPS7, ALX1, GLB1L2,
MAGEA2, ST13, DTL, LIG1, STOX1, SCML2, GLA, BRSK2, AFDN, RPS17, ZRANB2, AGTPBP1, HTATSF1, COCH, ELP1, HOXC13, OBI1, PRCC, SEPHS2, LUC7L2, DEAF1, DSC3, NCBP2L, PYGO2, EEF2,
DDIT4, ZNF48, MARCKSL1, BEX5, DUS1L, ATF3, VGLL2, RPL36, RPL26, RPL6, RPL32, ADAMTS13, MRPL37, VHL, SGSM3, FANCD2, FANCA, CDK2, U2SURP, YTHDF2, PHGDH, RPS10, WDR6, NEMP1, DDX11
